Organism: Danio rerio
Source: Gene Ontology annotations
Aspect: molecular function
Evidence codes: IEA electronic annotation

Genes annotated directly (1):
- nmu: enables, IEA

GO term: neuromedin U receptor binding
Binding to one or more specific sites on a neuromedin U receptor.
Identifier: GO:0042922
Parent terms: is a neuropeptide receptor binding
